# positive regulation of protein kinase activity

Organism: Homo sapiens
Source: Harmonizome dataset GO Biological Process Annotations
Set type: biological process
Association: gene-biological process associations from curated gene annotations
Measurement: association by literature curation

Any process that activates or increases the frequency, rate or extent of protein kinase activity. (Gene Ontology, GO_0045860)

Genes (473):
ABI1, ACADVL, ACE, ACSL1, ACVR2B, ADAM17, ADAM8, ADAM9, ADCY1, ADCY2, ADCY3, ADCY4, ADCY5, ADCY6, ADCY7, ADCY8, ADCY9, ADCYAP1, ADD1, ADIPOQ, ADORA1, ADORA2B, ADRA2A, ADRA2B, ADRA2C,
ADRB2, AFAP1L2, AGT, AJUBA, AKT1, ALK, ALS2, ANG, ANGPT1, ANGPT4, ARFGAP1, ASNS, ATF3, ATF4, ATF6, ATP2B4, ATP6V0D1, AVPI1, AXIN1, BAK1, BAX, BIRC7, BMP2, BMP4, BRAF,
C1QTNF2, C5, C5AR1, CAB39, CACUL1, CALCA, CALR, CAMK1, CARD10, CARD14, CARTPT, CCDC88A, CCL19, CCL2, CCL21, CCL5, CCN1, CCND1, CCND2, CCND3, CCNQ, CCNY, CCR7, CD24, CD4,
CD40, CD74, CD81, CDC25B, CDK1, CDK5, CDK5R1, CDK5R2, CDKN1A, CEMIP, CENPE, CHI3L1, CHRNA3, CIB1, CLSPN, CLU, COPS8, CRIPTO, CRK, CRKL, CSF1, CSF1R, CSK, CSPG4, CTDSP2,
CUL7, CXCL8, CXCR4, CXXC1, DAB1, DAB2, DAB2IP, DAXX, DBF4B, DBNL, DCTN1, DDIT3, DDR2, DDX11, DIRAS1, DIRAS2, DLG1, DNAJB11, DNAJB9, DNAJC3, DOK7, DRD2, DRD4, DUSP19, DVL2,
DVL3, DYNAP, ECT2, EDEM1, EDN1, EDN3, EFNA1, EGF, EGFR, EIF2AK2, EIF2AK3, EIF2S1, ELANE, EMP2, EPGN, EPHA4, EPO, ERBB2, ERBB3, ERCC6, EREG, ERN1, ERP29, EXTL3, EZH2,
F2R, FBXW7, FCER1A, FGF1, FGF10, FGF13, FGF18, FGF2, FGFR1, FKBP14, FLT1, FLT3, FPR1, FRS2, FZD10, FZD4, FZD5, FZD8, GAB1, GADD45A, GADD45B, GADD45G, GAS6, GCG, GFPT1,
GH1, GHR, GHRL, GNAI2, GNG3, GOSR2, GPRC5B, GREM1, GRM1, GRM4, GRM5, GSK3A, HACD3, HDGF, HERPUD1, HGF, HRAS, HSP90AB1, HSP90B1, HSPA2, HSPA5, HTR2A, HTR2B, HYOU1, IGF2,
IGFBP1, IKBKG, IL1B, IL1RN, ILK, INS, INSR, IQGAP1, IQGAP3, IRAK1, IRAK2, ITGA1, ITGB1BP1, ITGB3, JAK2, JTB, KDELR3, KIDINS220, KIF14, KISS1R, KIT, KITLG, KLHDC3, KRAS, LAMTOR2,
LAT, LCP2, LMNA, LPAR1, LPAR2, LPAR3, LRP8, LRRK2, LTF, MADD, MAGED1, MAGI3, MALT1, MAP2K1, MAP2K2, MAP2K3, MAP2K4, MAP2K5, MAP2K6, MAP2K7, MAP3K1, MAP3K10, MAP3K11, MAP3K12, MAP3K13,
MAP3K14, MAP3K15, MAP3K19, MAP3K2, MAP3K20, MAP3K21, MAP3K3, MAP3K4, MAP3K5, MAP3K6, MAP3K7, MAP3K8, MAP3K9, MAP4K1, MAP4K2, MAP4K5, MAPK1, MAPK10, MAPK11, MAPK14, MAPK3, MAPK8IP3, MAPKAPK2, MAPKAPK3, MAPKAPK5,
MAPRE3, MARK2, MAS1, MBTPS1, MBTPS2, MDFI, MDFIC, MEF2C, MET, MIF, MMD, MMD2, MOS, MST1R, MT3, MUC20, MUL1, MYDGF, NCKAP1L, NEK1, NEK10, NEURL1, NGF, NKX3-1, NOD1,
NOD2, NOX4, NRAS, NRG1, NRG3, NRK, NTF3, NTRK1, NTRK3, P2RX7, PAK1, PAK2, PAK3, PARK7, PARP16, PDCD10, PDE5A, PDE6G, PDE6H, PDGFA, PDGFB, PDGFC, PDGFRB, PDIA5, PDIA6,
PDPK1, PIK3CA, PIK3CB, PIK3CG, PIK3R5, PIK3R6, PILRB, PINK1, PKD1, PKD2, PKN1, PLA2G1B, PLCE1, PLCG1, PPP2CA, PPP2R3C, PPP2R5B, PREB, PRKAA1, PRKACA, PRKACB, PRKACG, PRKAG1, PRKAG2, PRKAR1A,
PRKAR1B, PRKAR2A, PRKAR2B, PRKCZ, PRLR, PROK1, PROK2, PROX1, PSEN1, PSMD10, PSRC1, PTK2, PTK2B, PTPN1, PTPN11, PTPRC, PXN, RAF1, RALB, RAP1A, RAPGEF1, RAPGEF2, RASGRP1, RELN, RGCC,
RIPK1, RIPK2, RIPK3, RPS27A, RPTOR, S100A12, S1PR2, SAA1, SASH1, SBK2, SDC4, SEC31A, SERP1, SHC1, SHC2, SIRT1, SLC11A1, SLC27A1, SNCA, SNX9, SOD1, SPAG9, SPDYA, SPRY2, SRC,
SRCIN1, SRPRA, SRPRB, SSR1, STIL, STK11, STK3, STK4, STRADA, STRADB, SYK, SYVN1, TAB1, TAB2, TAB3, TAOK1, TAOK2, TAOK3, TATDN2, TENM1, TGFA, TGFB1, TGFB2, TGFB3, TGFBR1,
TGFBR2, THBS1, TLN1, TLR3, TLR4, TLR6, TLR9, TNF, TNFRSF10A, TNFRSF10B, TNFRSF11A, TNFSF11, TNFSF15, TNIK, TOM1L1, TP73, TPD52L1, TPP1, TPX2, TRAF2, TRAF4, TRAF6, TRAF7, TSPYL2, TXN,
UBA52, UBB, UBC, UCN, UNC119, VANGL2, VAPB, VEGFA, VLDLR, WFS1, WIPI1, WNT11, WNT3A, WNT5A, WNT7B, XBP1, YIF1A, YWHAB, ZBTB17, ZEB2, ZFP91, ZP3, ZP4

Link: http://amigo.geneontology.org/amigo/term/GO:0045860
